retinal disease
Rattus norvegicus, Alliance of Genome Resources disease annotations

An eye disease that is located in the retina.

Identifier: DOID:5679
Synonyms: retinal diseases; RETINAL DISORDER; RETINAL DISORDERS
Parent terms: is a eye disease
Child terms with annotated genes: bradyopsia (2); Aland Island eye disease (1); bestrophinopathy (1); Bietti crystalline corneoretinal dystrophy (1); cone dystrophy (4); foveal hypoplasia 1 (1); foveal hypoplasia 2 (1); retinal dystrophy with leukodystrophy (1); retinal arterial tortuosity (1); retinal vasculopathy with cerebral leukodystrophy (1); distal arthrogryposis type 5 (2); familial benign fleck retina (1); fundus albipunctatus (5); hypertensive retinopathy (1); retinopathy of prematurity (44); Leber congenital amaurosis (38); retinal vascular disease (200); retinitis (21); retinal detachment (20); retinal edema (14); retinal degeneration (351); night blindness (18); Retinal Hemorrhage (1); Microcephaly and Chorioretinopathy (3); Retinal Neoplasms (10); Retinal Dysplasia (1); neovascular inflammatory vitreoretinopathy (16)
Further genes annotated only to more specific terms: 542
Evidence codes: IDA direct assay; IEA electronic annotation; IEP expression pattern; IMP mutant phenotype

Associated genes (62):
- Icam1 (intercellular adhesion molecule 1): marker, IEP PMID:15007035 | implicated, IMP PMID:10235552
- Bad (BCL2-associated agonist of cell death): implicated, IDA PMID:23056591
- Cntf (ciliary neurotrophic factor): implicated, IDA PMID:8125754
- Tnf (tumor necrosis factor): implicated, IDA PMID:18660426; IMP PMID:18660426 | marker, IEP PMID:18660426
- Ren (renin): implicated, IMP PMID:24709336
- Il10 (interleukin 10): marker via orthology, IEA based on IL10 (Hsa)
- Prph2 (peripherin 2): marker, IEP PMID:8320859
- Crb2 (crumbs cell polarity complex component 2): implicated via orthology, IEA based on crb (Dme)
- Thy1 (Thy-1 cell surface antigen): marker, IEP PMID:18836575
- Sod2 (superoxide dismutase 2): marker, IEP PMID:22240151 | implicated via orthology, IEA based on SOD2 (Hsa)
- Vegfa (vascular endothelial growth factor A): implicated, IDA PMID:12900522; IDA PMID:17591953 | marker, IEP PMID:8859080
- Bax (BCL2 associated X, apoptosis regulator): marker, IEP PMID:23056591
- Uchl1 (ubiquitin C-terminal hydrolase L1): marker, IEP PMID:18836575
- Pisd (phosphatidylserine decarboxylase): implicated via orthology, IEA based on Pisd (Dme)
- Map2k4 (mitogen activated protein kinase kinase 4): marker, IEP PMID:19668425
- Map2k3 (mitogen activated protein kinase kinase 3): implicated, IDA PMID:16805832
- Lpar1 (lysophosphatidic acid receptor 1): marker, IEP PMID:17026968
- Serpine1 (serpin family E member 1): marker via orthology, IEA based on SERPINE1 (Hsa)
- Fgf2 (fibroblast growth factor 2): marker, IEP PMID:9561364 | implicated via orthology, IEA based on FGF2 (Hsa)
- Bdnf (brain-derived neurotrophic factor): implicated via orthology, IEA based on BDNF (Hsa)
- Chpt1 (choline phosphotransferase 1): implicated via orthology, IEA based on bbc (Dme)
- Aqp4 (aquaporin 4): marker, IEP PMID:18836575
- Opa1 (OPA1, mitochondrial dynamin like GTPase): marker, IEP PMID:19122832
- Hmox1 (heme oxygenase 1): marker, IEP PMID:20357190
- Il1b (interleukin 1 beta): marker, IEP PMID:7890488
- Il6 (interleukin 6): marker, IEP PMID:16530172
- Hmgb1 (high mobility group box 1): implicated, IDA PMID:21999229
- Apoe (apolipoprotein E): implicated via orthology, IEA based on APOE (Hsa)
- Gfap (glial fibrillary acidic protein): marker, IEP PMID:18836575
- Casp7 (caspase 7): marker, IEP PMID:20702827
- Hspb1 (heat shock protein family B (small) member 1): implicated, IDA PMID:21310899
- Clu (clusterin): marker, IEP PMID:15139011
- Cept1 (choline/ethanolamine phosphotransferase 1): implicated via orthology, IEA based on bbc (Dme)
- Epha2 (Eph receptor A2): implicated, IDA PMID:16359662
- Casp3 (caspase 3): marker, IEP PMID:18836575
- Ptger4 (prostaglandin E receptor 4): marker, IEP PMID:19264896
- Nos3 (nitric oxide synthase 3): marker, IEP PMID:12634478; IEP PMID:9950605 | implicated, IDA PMID:11496119
- Il1a (interleukin 1 alpha): marker, IEP PMID:7890488
- Ptger3 (prostaglandin E receptor 3): marker, IEP PMID:19264896
- Ppt1 (palmitoyl-protein thioesterase 1): implicated via orthology, IEA based on Ppt1 (Dme)
- Bcl2 (BCL2, apoptosis regulator): implicated, IDA PMID:25535961
- Dusp1 (dual specificity phosphatase 1): implicated, IMP PMID:21094639
- Serpinf1 (serpin family F member 1): implicated via orthology, IEA based on SERPINF1 (Hsa)
- Cat (catalase): marker, IEP PMID:17514533; IEP PMID:22509733
- Opn4 (opsin 4): implicated via orthology, IEA based on ninaE (Dme)
- Apaf1 (apoptotic peptidase activating factor 1): implicated, IDA PMID:22143029
- Lrp1 (LDL receptor related protein 1): marker, IEP PMID:16979164
- Il18 (interleukin 18): marker via orthology, IEA based on IL18 (Hsa)
- Stat3 (signal transducer and activator of transcription 3): implicated, IDA PMID:21858029
- Ptger1 (prostaglandin E receptor 1): marker, IEP PMID:19264896
- Crb1 (crumbs cell polarity complex component 1): implicated via orthology, IEA based on crb (Dme)
- Glul (glutamate-ammonia ligase): marker, IEP PMID:22008240
- Rnf2 (ring finger protein 2): marker, IEP PMID:20740046
- Ccl2 (C-C motif chemokine ligand 2): implicated, IDA PMID:24325836
- Kcnj10 (potassium inwardly-rectifying channel, subfamily J, member 10): marker, IEP PMID:16330144
- Xdh (xanthine dehydrogenase): implicated, IMP PMID:9288448
- Fxn (frataxin): implicated via orthology, IEA based on FXN (Hsa)
- Hgf (hepatocyte growth factor): marker, IEP PMID:11818401 | implicated via orthology, IEA based on HGF (Hsa)
- Grk1 (G protein-coupled receptor kinase 1): marker, IEP PMID:10549637
- Bcl2l1 (Bcl2-like 1): marker, IEP PMID:23056591
- Ptger2 (prostaglandin E receptor 2): implicated, IDA PMID:19264896 | marker, IEP PMID:19264896
- Plcb4 (phospholipase C, beta 4): implicated via orthology, IEA based on norpA (Dme)
